Organism: Homo sapiens
Source: ChEA3 tissue library, breast
Content: genes co-expressed with the factor in samples of this tissue

Co-expressed genes (300):
SAMD13, HMG20A, E2F3P2, ADCY9, S1PR3, AP3B2, PLEKHJ1, ATP5PD, VPS50, AC005086.3, ICA1L, EIF1AD, XXBAC-BPG111L9.8, DNM1P47, MRPL42, NUGGC, OSBPL10, ADGRE4P, NOX5, ZNF226, FBXO9, SPCS1, NUDT3, VENTX, OR2B3,
CTB-159G17.4, ITGB3BP, UGT2A1, SLC28A2, RP11-25D10.2, HMOX2, SERTAD4BP, EFCAB12, SLC2A14, UAP1L1, SFXN5, CYP11A1, UBTFL2, PPEF2, PTPN22, CRELD2, RP11-460E7.8, HHLA2, TSPY4, MALL, ZSWIM1, SLC25A40, CCT6B, HEATR5A, MBD3L5,
LILRP2, AC068279.3, TSPY3, TEX35, ABCG4, OR4X1, CATSPER2, AQP12A, CDY3P, HERC2P4, SLC6A5, MNS1, MRPL20, GYG2P1, FTLP18, BUB1P1, GPR137C, AC007326.1, SCRN3, GNRHR2, ARMC10, HTR5A, ABCF2P2, TTLL9, C1QTNF9,
NIP7P1, OR1I1, RP11-963H4.2, MTND1P17, TTPAL, TOMM70, ELOA3P, TSPY11P, MAS1L, AE000660.4, REG3G, CSHL1, SLC44A3-AS1, NUDT9, WDR89, RP11-89M20.1, SNRPCP18, SHROOM2P1, AF111168.1, SPINK9, RP11-200A13.3, RP11-529J17.1, CICP18, AC108925.1, NPAP1P3,
Z95114.7, RP11-484L7.2, ADGRF5P1, AC007967.2, LYRM7, TRAV37, ARL2BPP1, GOLGA8K, LPAL2, AC090018.1, WIPI1, OR2J2, RP5-1068H6.1, FYB2, CENPM, PGPEP1, ZNF670-ZNF695, AC104073.1, ZNF623, C20orf173, AC009060.1, USP17L18, DYNAP, NUMB, RP11-104H15.12,
CDC27P3, GOLGA6L22, LINC02898, RTKN2, TRIM43B, EVX1, SLC25A51P1, SLC6A20, OR2T12, AC073333.1, AC099799.1, EFCAB3, CAPS2, SLC38A6, COL28A1, TMEM120B, VN1R2, CDKL3, TSPY2, ST6GALNAC2P1, KRTAP10-2, AL136097.1, CDKL5, RAG2, AL590235.1,
PRORY, SYN3, RP11-74M13.4, AL023806.1, EYS, DNAAF4, AL023875.1, OR52J1P, USP17L10, DUX4L13, XKR7, FAM106A, TTC34, C13orf42, ORC4, XKR9, RP11-647P12.2, C4orf36, RP11-643G16.3, TPRXL, OR7E117P, SLC20A1P1, USP37, PCDHA4, RP11-488I4.2,
DEFB119, POU6F2, ZP2, FAM197Y8, SLC1A6, SEC22A, IGSF5, AC104304.4, TPH2, PPP5D1P, AC007322.7, PRNT, AKR1B15, OR7E94P, SPAG7, IGFL4, COL20A1, GALNTL5, CECR7, EPB41L4A, PPIP5K2, RP11-492C2.1, NDUFB1, AC009299.4, AC000367.1,
RP11-47I22.4, RP5-1136G13.1, KLF15, PGBD2, LRTM3, VWA3B, LECT2, TG, HHLA1, ENAM, ABCC9, OR4F13P, HERC2P5, RP11-536C10.3, LGR6, AIG1, TOGARAM2, AQP12B, POLR1HASP, CFAP69, CACNB4, HERC2P8, STK33, TMEM130, SULT1C2,
ZSCAN5A, DPY19L2P2, SLC26A8, ZNF780A, SUN5, CFAP92, RP11-667M19.5, AC008072.1, ACSM2A, RP11-169L17.3, SNX18P3, ANKRD20A3P, RP11-781M16.1, RP11-289I10.3, WDR31, CYB5R4, C4BPB, ADAP1, TCTN1, SPP2, HECW1, DNAH6, GSG1, ABHD12B, NBPF3,
ERVW-1, SLFN12L, GADL1, SFTPB, METTL25, KIR3DX1, UEVLD, ALG11, RP1-225L15.1, FAM135B, OR2H5P, RP11-554D14.1, LCLAT1, CCDC125, TPM3P9, CMSS1, OR5AC2, TXNL1, DNAH11, CT476828.21, CT476828.5, MIDEAS, ZKSCAN3, MYLK3, RP5-964H19.4,
ASB3, GALR1, DNAH9, ATP10B, AJ239321.3, RP11-455G16.1, NDRG3, RP11-640A1.4, KLRD1, TTPA, KCNV1, REXO1L1P, ANKRD20A19P, CCDC122, USH2A, SHISA9, PARP15, REXO1L8P, GLIPR1L2, CDH8, ODAPH, TMC2, PATE4, HM190170.1, CTD-2311M21.2

Transcription factor: ZNF485 (zinc finger protein 485)
